Organism: Homo sapiens
Source: CellMarker 2.0
Tissue: Sputum
Condition: normal

Marker genes (1):
- HNL: experiment (PMID 11978925)

Cell type: Neutrophil, Sputum
Cell Ontology: CL:0000775
Papers: Cell specific markers for eosinophils and neutrophils in sputum and bronchoalveolar lavage fluid of patients with respiratory conditions and healthy subjects. Thorax 2002 (PMID 11978925)
